Organism: Homo sapiens
Source: Harmonizome dataset GeneSigDB Published Gene Signatures
Set type: PubMedID
Association: gene-PubMedID associations by PubMedID of publication reporting gene signature
Measurement: association by data aggregation

Genes (12):
ITGAV, APOH, CD36, ITGAM, CD93, MSR1, LRP1, JMJD6, CD14, ITGAX, OLR1, MERTK

Gene list: 18587056-Table3
Study: PMID:18587056
Link: http://genesigdb.org/genesigdb/signaturedetail.jsp?signatureId=18587056-Table3
